Kinase: DCAMKL1 (doublecortin like kinase 1)
Species: Homo sapiens
Database: KEA3, The Kinase Library library
Content: substrates predicted from peptide-array kinase motifs

Predicted substrates (791):
ABL1 ABL2 ACIN1 ACSS2 ACTA1 ACTA2 ACTB ACTC1 ACTG1 ACTG2 ADD1 ADD2 ADD3 ADRB1 AEBP2 AFAP1 AHNAK AKAP10 AKAP12 AKAP13 AKAP5 AKAP9 AKNA ALKBH5 ALPK3
ALYREF AMOTL2 AMPH AP2A2 APBB2 APC APOBEC3B APP APTX AQP8 AR ARAP2 ARFGEF1 ARHGAP11A ARHGAP19 ARHGAP21 ARHGAP22 ARHGAP23 ARHGAP32 ARHGAP39 ARHGAP45 ARHGEF12 ARHGEF17 ARHGEF18 ARHGEF2
ARID5B ARMC1 ASAP2 ASH1L ASPHD1 ATAD2 ATAD2B ATF7IP ATG16L2 ATOSB ATP1B4 ATR ATRX AURKB AURKC BAG6 BAHD1 BAZ2A BCR BEST1 BICDL2 BIVM BLTP1 BLVRA BMAL1
BMP2K BMPER BOD1L1 BRAF BRCA1 BRCA2 BRD1 BRWD1 BSN BTK CA9 CAAP1 CABLES1 CACNA1C CACNG2 CAD CAMK2A CAMK2D CAMK2G CAMKK1 CAMKK2 CAPN1 CARHSP1 CASKIN1 CASKIN2
CASP9 CASR CCDC86 CCDC88A CCDC88B CCNYL1 CCPG1 CDC25A CDC25B CDC26 CDC42BPA CDC73 CDCA2 CDCA7 CDK11B CDK12 CDK13 CDK16 CDK9 CDKN1A CDKN1B CDKN1C CDR2L CENPF CENPL
CEP170 CEP170B CEP350 CEP89 CERT1 CFTR CHD1 CHD4 CHERP CHKB CLEC2L CLK1 CLK2 CLK3 CLK4 CNOT3 COBLL1 COIL COL17A1 CORO7 CRACD CRACDL CRACR2B CREBBP CREBZF
CRYBG1 CRYBG3 CTBP1 CTDP1 CTDSPL2 CTNNB1 CTNND2 CTR9 CTTN CUL4A CUX1 CWC22 CXXC1 DAAM2 DAPP1 DCBLD1 DCLRE1C DDA1 DDX39A DDX54 DEPDC5 DES DGAT1 DGKZ DISP2
DLC1 DLGAP1 DLGAP4 DMTN DMXL1 DOCK5 DOCK8 DONSON DOP1A DPH7 DSN1 DSP DST DUOX1 DUSP7 DUSP9 E2F7 E4F1 EDC3 EI24 EIF2AK3 EIF2D EIF2S2 EIF4B EMSY
EP300 EPB41L2 EPB41L4A EPB41L4B EPS15L1 ESR1 ESR2 EXD2 EXOC2 EXPH5 F11R FAM120C FAM135A FAM47A FAM50A FBH1 FEN1 FGD6 FGF2 FHOD1 FLNA FNDC3B FNIP1 FOXO1 FOXO4
FRMD4B FRMD8 FTSJ3 FUS GABRB1 GABRB2 GABRB3 GAS2L1 GAS7 GATA3 GEMIN5 GIT2 GOLGA4 GON4L GPATCH2 GPATCH8 GPBP1 GPBP1L1 GPR15 GPR161 GPRIN3 GPSM1 GRIN1 GRIN2B GRIPAP1
GRK7 GRM7 GSK3A GSK3B GTF2I GTF3C1 GUCA1B H2AX H2BC3 HABP4 HCFC2 HEATR3 HECW2 HEXIM1 HIVEP2 HLCS HMGXB4 HNRNPA3 HNRNPC HNRNPCL1 HNRNPCL2 HNRNPCL3 HNRNPCL4 HNRNPK HNRNPL
HOMER3 HRH1 HSD17B11 HUWE1 ICAM3 IER2 IFI16 IFT88 IL16 IL1A ILDR1 INCENP INF2 INPP5D INTS3 IQGAP2 IRF2BP2 IRF2BPL IRS1 IRS2 IRS4 ISCA2 ITGB1BP1 ITPRID2 IWS1
JMJD6 KANK1 KAT5 KAZN KCMF1 KCNB2 KCNH2 KCNJ1 KCNJ16 KCNK9 KCNN2 KCNN3 KDM1B KDM3B KDM5C KIAA1614 KIF16B KIF19 KIF23 KIF27 KIF2A KIF2C KIF4A KIF7 KLC2
KMT2D KNL1 KRAS LARP1 LARP1B LARP4B LARP7 LBR LDB3 LHX3 LIMCH1 LIMD2 LIMK1 LIMK2 LMNB1 LMO7 LPCAT2 LRFN1 LRFN4 LTB4R LTV1 LURAP1 LYAR LYL1 LYSMD1
LYSMD4 LYST MACF1 MACIR MAGI3 MAK16 MAP3K11 MAP4K1 MAP4K2 MAP4K3 MAP4K4 MAP9 MAPKAP1 MAST4 MATR3 MB21D2 MBD4 MBP MCOLN2 MCRS1 MDC1 MEPCE METAP2 MFF MGA
MICAL3 MIIP MINDY4 MINK1 MKI67 MLLT3 MLPH MLXIPL MMACHC MPRIP MRTFA MSANTD4 MTCL1 MTCL2 MTF2 MTUS1 MVD MYCBP2 MYCT1 MYG1 MYH1 MYH2 MYH3 MYH4 MYH6
MYH8 MYO10 MYO3A MYO5B MYO7B MYO9B NADK NAV1 NCAPD3 NCAPH NCAPH2 NCBP1 NCOA5 NCOR1 NCOR2 NEB NELFA NET1 NF1 NFATC1 NFATC2 NFATC4 NGEF NHERF1 NHS
NHSL3 NIFK NOLC1 NOP2 NOP56 NPAT NSMCE4A NUDC NUMB NUMBL OGT OSBP OSBPL10 OSBPL5 OSTM1 OTOP3 P3H3 PAK3 PAK4 PAK6 PANK4 PARD3 PARVA PATJ PBRM1
PCF11 PCLO PCM1 PCNT PCNX1 PDE3A PDE3B PDE4D PDE4DIP PDPK1 PDS5B PELI1 PFKFB2 PFKM PFKP PHF14 PHF3 PHKB PHLDB1 PI4KA PIANP PIGB PIK3R5 PIN1 PIP5K1A
PIP5K1C PITPNM2 PKD2 PKP1 PLCG1 PLCG2 PLCL1 PLCL2 PLD1 PLEC PLEKHA3 PLEKHA7 PLEKHM2 PLK1 PLPP6 PLXNB1 POF1B POLR3C POU2F1 POU2F3 POU5F1 PPARGC1A PPHLN1 PPIP5K2 PPP1R10
PPP1R12A PPP1R12B PPP1R13B PPP1R13L PPP1R3G PPP1R8 PPP2R5D PPP2R5E PPP6R3 PRAM1 PRDM2 PREX1 PRICKLE2 PRKAG2 PRKAR1B PRKD1 PRKD2 PRKD3 PRKDC PRORP PROSER2 PRP4K PRPF38B PRPSAP2 PRR36
PRRC2B PRRC2C PRRT3 PSIP1 PSMA2 PTDSS1 PTH1R PTPDC1 PTPN14 PTPN5 PTPN7 PTTG1 PXN PYGO2 RAB11FIP1 RAB18 RACGAP1 RAF1 RALA RALGAPA2 RANBP3 RAP1A RAP1B RAP1GAP2 RAPGEF2
RAPGEF6 RAPH1 RARA RARG RASGRP2 RASSF1 RASSF8 RBM12 RBM12B RBM14 RBM15B RBM17 RBM27 RBM28 RBM34 RBM8A RCSD1 REM2 REPS1 REPS2 REV1 RFX5 RGS18 RHBDF2 RHOA
RHPN2 RIN2 RIPOR2 RIPOR3 RNF10 RNF111 RNFT2 RPL27A RPL31 RPL5 RPS6 RPS6KA2 RPS6KA5 RPTOR RRAD RRP1B RSBN1 RSF1 RSRC1 RTKN RTN4 RUNDC3A RUNX2 RUNX3 RUVBL2
SAMSN1 SAP30L SART1 SASH1 SASH3 SBNO1 SCAF1 SCAF11 SCN7A SEC23A SEC61A1 SECISBP2L SELENON SEMA6A SEMA6B SENP2 SENP7 SEPTIN1 SETD1A SETD2 SF1 SGO1 SGO2 SH3BP2 SH3PXD2A
SH3RF1 SH3RF3 SHANK3 SHC1 SIK2 SIPA1L1 SKAP2 SKP2 SLA SLA2 SLAIN2 SLC18B1 SLC39A7 SLC45A4 SLC4A2 SLC4A4 SLC66A2 SLC8B1 SLC9A7 SLX9 SMARCAD1 SMARCB1 SMTNL2 SNRPA1 SON
SORBS2 SOX9 SPAG9 SPAST SPATS2 SPECC1L SPEG SPIN1 SPIRE1 SPIRE2 SPN SRBD1 SRCAP SRGAP2 SRRM1 SRRM2 SRSF1 SRSF10 SRSF2 SRSF3 SRSF4 SRSF5 SRSF6 SRSF7 SRSF9
SSH1 SSH3 STAR STIM1 STK32C STX12 STXBP5 STYXL2 SUCLG1 SUCO SUN2 SUPT16H SUPT6H SVIL SYDE1 SYN1 SYNE2 SYNJ1 SYNJ2BP SYNJ2BP-COX16 SYNRG SYT6 SYTL1 TASOR TATDN2
TBC1D1 TBC1D10C TBC1D16 TBC1D22B TBC1D4 TCF20 TERT TFAP2A TGFB1I1 THOC5 THRAP3 TIAM1 TIPE2 TJP1 TJP3 TKFC TLN1 TMPO TNFRSF11A TNIK TNNI3 TOP2A TOR4A TP53BP1 TP53RK
TRA2A TRA2B TRAK1 TRAPPC14 TRIM17 TRIP6 TRPC5 TRPC6 TRPM2 TRPS1 TTF1 TTN TUSC2 TUT1 TWIST1 U2SURP UBE2O UBE2T UBR5 UCKL1 UNC45A URI1 USP13 USP24 USP35
UTP20 VASP VIPR2 VPS50 VTN WASF1 WASHC2A WASHC2C WDHD1 WDR43 WDR44 WDR62 WDR81 WDR91 WNK1 WNK4 WTAP XPC YLPM1 YTHDC1 ZBTB44 ZC3H13 ZC3HAV1 ZDHHC5 ZFC3H1
ZFP36L1 ZFP90 ZFP91 ZNF185 ZNF212 ZNF219 ZNF318 ZNF561 ZNF608 ZNF609 ZNF622 ZNF687 ZNF787 ZRANB1 ZRANB2 ZZZ3
